Disease: paraplegia
Species: Danio rerio
Database: Alliance of Genome Resources disease annotations
Description: Severe or complete loss of motor function in the lower extremities and lower portions of the trunk. This condition is most often associated with SPINAL CORD DISEASES, although BRAIN DISEASES; PERIPHERAL NERVOUS SYSTEM DISEASES; NEUROMUSCULAR DISEASES; and MUSCULAR DISEASES may also cause bilateral leg weakness.
Identifier: DOID:607
Synonyms: ataxic paraplegia; Cerebral Paraplegia; Flaccid Paraplegia; lower paraplegia; Paralysis, Legs; Paralysis, Lower Extremities
Parent terms: is a central nervous system disease; is a Paralysis
Child terms with annotated genes: SPOAN syndrome (1); hereditary spastic paraplegia (148)
Evidence codes: IEA electronic annotation

Associated genes (7):
- akt1 (AKT serine/threonine kinase 1): marker via orthology, IEA based on Akt1 (Rno)
- atg7 (ATG7 autophagy related 7 homolog (S. cerevisiae)): marker via orthology, IEA based on Atg7 (Rno)
- becn1 (beclin 1, autophagy related): marker via orthology, IEA based on Becn1 (Rno)
- dars1 (aspartyl-tRNA synthetase 1): implicated via orthology, IEA based on DARS1 (Hsa)
- foxo4 (forkhead box O4): marker via orthology, IEA based on Foxo4 (Rno)
- nos2a (nitric oxide synthase 2a, inducible): marker via orthology, IEA based on Nos2 (Rno)
- nos2b (nitric oxide synthase 2b, inducible): marker via orthology, IEA based on Nos2 (Rno)

Further genes annotated to more specific terms (149):
- abhd16a (abhydrolase domain containing 16A, phospholipase)
- afg3l2 (AFG3 like matrix AAA peptidase subunit 2)
- aldh18a1 (aldehyde dehydrogenase 18 family, member A1)
- als2a (alsin Rho guanine nucleotide exchange factor ALS2 a)
- als2b (alsin Rho guanine nucleotide exchange factor ALS2 b)
- amfra (autocrine motility factor receptor a)
- amfrb (autocrine motility factor receptor b)
- ampd2a (adenosine monophosphate deaminase 2a)
- ampd2b (adenosine monophosphate deaminase 2b)
- ap4b1 (adaptor related protein complex 4 subunit beta 1)
- ap4e1 (adaptor related protein complex 4 subunit epsilon 1)
- ap4m1 (adaptor related protein complex 4 subunit mu 1)
- ap4s1 (adaptor related protein complex 4 subunit sigma 1)
- ap5z1 (adaptor related protein complex 5 subunit zeta 1)
- arl6ip1 (ARL6 interacting reticulophagy regulator 1)
- atl1 (atlastin GTPase 1)
- atl2 (atlastin GTPase 2)
- atl3 (atlastin 3)
- atp13a2 (ATPase cation transporting 13A2)
- atp13a3 (ATPase 13A3)
- atp5mc1 (ATP synthase membrane subunit c locus 1)
- atp5mc3a (ATP synthase membrane subunit c locus 3a)
- atp5mc3b (ATP synthase membrane subunit c locus 3b)
- b4galnt1a (beta-1,4-N-acetyl-galactosaminyltransferase 1a)
- b4galnt1b (beta-1,4-N-acetyl-galactosaminyltransferase 1b)
- borcs7 (BLOC-1 related complex subunit 7)
- bscl2 (BSCL2 lipid droplet biogenesis associated, seipin)
- bscl2l (BSCL2 lipid droplet biogenesis associated, seipin, like)
- capn1 (calpain 1)
- capn12 (calpain 12)
- capn1a (calpain 1, (mu/I) large subunit a)
- capn1b (calpain 1, (mu/I) large subunit b)
- capn2a (calpain 2, (m/II) large subunit a)
- capn2b (calpain 2, (m/II) large subunit b)
- capn2l (calpain 2, (m/II) large subunit, like)
- capn3a (calpain 3a, (p94))
- capn8 (calpain 8)
- capn9 (calpain 9)
- chl1a (cell adhesion molecule L1 like a)
- chl1b (cell adhesion molecule L1 like b)
- cpt1a2b (carnitine palmitoyltransferase 1A2b)
- cyp2u1 (cytochrome P450 family 2 subfamily U member 1)
- cyp7b1 (cytochrome P450 family 7 subfamily B member 1)
- ddhd1a (DDHD domain containing 1a)
- ddhd1b (DDHD domain containing 1b)
- ddhd2 (DDHD domain containing 2)
- dnm3b (dynamin 3b)
- dstyk (dual serine/threonine and tyrosine protein kinase)
- entpd1 (ectonucleoside triphosphate diphosphohydrolase 1)
- erlin1 (ER lipid raft associated 1)
- erlin2 (ER lipid raft associated 2)
- fa2h (fatty acid 2-hydroxylase)
- fars2 (phenylalanyl-tRNA synthetase 2, mitochondrial)
- ficd (FIC domain protein adenylyltransferase)
- gba2 (glucosylceramidase beta 2)
- gjc2 (gap junction protein gamma 2)
- hpdl (4-hydroxyphenylpyruvate dioxygenase like)
- hspd1 (heat shock protein family D (Hsp60) member 1)
- iba57 (iron-sulfur cluster assembly factor IBA57)
- kif1aa (kinesin family member 1Aa)
- kif1ab (kinesin family member 1Ab)
- kif1b (kinesin family member 1B)
- kif1ca (kinesin family member 1C, a)
- kif20a (kinesin family member 20A)
- kif5aa (kinesin family member 5A, a)
- kif5ab (kinesin family member 5A, b)
- kif5ba (kinesin family member 5B, a)
- kif5c (kinesin family member 5C)
- klc2 (kinesin light chain 2)
- kpna3 (karyopherin subunit alpha 3)
- l1cama (L1 cell adhesion molecule, paralog a)
- l1camb (L1 cell adhesion molecule, paralog b)
- l2hgdh (L-2-hydroxyglutarate dehydrogenase)
- mag (myelin associated glycoprotein)
- mars1 (methionyl-tRNA synthetase 1)
- mars2 (methionyl-tRNA synthetase 2, mitochondrial)
- mtrfr (mitochondrial translation release factor in rescue)
- mxa (myxovirus (influenza) resistance A)
- mxc (myxovirus (influenza virus) resistance C)
- mxg (myxovirus (influenza virus) resistance G)
- nfasca (neurofascin homolog (chicken) a)
- nfascb (neurofascin homolog (chicken) b)
- nfu1 (NFU1 iron-sulfur cluster scaffold homolog (S. cerevisiae))
- nipa1 (NIPA magnesium transporter 1)
- nipa2 (NIPA magnesium transporter 2)
- nrcama (neuronal cell adhesion molecule a)
- nt5c2a (5'-nucleotidase, cytosolic IIa)
- nt5c2b (5'-nucleotidase, cytosolic IIb)
- opa3 (outer mitochondrial membrane lipid metabolism regulator OPA3)
- pcyt2 (phosphate cytidylyltransferase 2, ethanolamine)
- pi4kaa (phosphatidylinositol 4-kinase, catalytic, alpha a)
- pi4kab (phosphatidylinositol 4-kinase, catalytic, alpha b)
- plp1a (proteolipid protein 1a)
- plp1b (proteolipid protein 1b)
- pnpla6 (patatin-like phospholipase domain containing 6)
- pnpla7b (patatin-like phospholipase domain containing 7b)
- psmc4 (proteasome 26S subunit, ATPase 4)
- reep1 (receptor accessory protein 1)
- reep2 (receptor accessory protein 2)
- reep3a (receptor accessory protein 3a)
- reep3b (receptor accessory protein 3b)
- reep5 (receptor accessory protein 5)
- reep6 (receptor accessory protein 6)
- rnf170 (ring finger protein 170)
- rtn1a (reticulon 1a)
- rtn2a (reticulon 2a)
- rtn2b (reticulon 2b)
- rtn3 (reticulon 3)
- rtn4a (reticulon 4a)
- rtn4b (reticulon 4b)
- sec23ip (SEC23 interacting protein)
- selenoi (selenoprotein I)
- si:ch211-202f3.3 (si:ch211-202f3.3)
- si:ch211-202f3.4 (si:ch211-202f3.4)
- si:ch211-260e23.7 (si:ch211-260e23.7)
- si:ch211-260e23.8 (si:ch211-260e23.8)
- slc1a4 (solute carrier family 1 member 4)
- slc33a1 (solute carrier family 33 member 1)
- snapc4 (small nuclear RNA activating complex, polypeptide 4)
- sod1 (superoxide dismutase 1, soluble)
- sparta (spartin a)
- spartb (spartin b)
- spast (spastin)
- spg11 (SPG11 vesicle trafficking associated, spatacsin)
- spg21 (SPG21 abhydrolase domain containing, maspardin)
- spg7 (SPG7 matrix AAA peptidase subunit, paraplegin)
- sptan1 (spectrin alpha, non-erythrocytic 1)
- sptssa (serine palmitoyltransferase, small subunit A)
- tbcb (tubulin folding cofactor B)
- tecpr2 (tectonin beta-propeller repeat containing 2)
- tfg (trafficking from ER to golgi regulator)
- tmem63c (transmembrane protein 63C)
- tomm70 (translocase of outer mitochondrial membrane 70)
- trpm7 (transient receptor potential cation channel, subfamily M, member 7)
- ubap1 (ubiquitin associated protein 1)
- uchl1 (ubiquitin carboxyl-terminal esterase L1 (ubiquitin thiolesterase))
- vamp1a (vesicle associated membrane protein 1a)
- vamp1b (vesicle associated membrane protein 1b)
- vps37a (VPS37A subunit of ESCRT-I)
- washc5 (WASH complex subunit 5)
- zfyve26 (zinc finger, FYVE domain containing 26)
- zgc:101583 (zgc:101583)
- zgc:101715 (zgc:101715)
- zgc:110319 (zgc:110319)
- zgc:112052 (zgc:112052)
- zgc:136872 (zgc:136872)
- zgc:158270 (zgc:158270)
- zgc:162184 (zgc:162184)
- zgc:56231 (zgc:56231)
